ADORA3 (Homo sapiens): relations recorded in MSigDB transcription factor motif sets

ADORA3 has its expression controlled by GATA1; IRF1; MAF; SPI1.